# phosphatidylinositol 3-kinase complex, class III, type II

Organism: Candida albicans SC5314
Source: Gene Ontology annotations
Aspect: cellular component
Evidence codes: IBA biological aspect of ancestor

A class III phosphatidylinositol 3-kinase complex that is involved in vacuolar protein sorting (VPS) via endosomes. In budding yeast, this complex consists of Vps30p, Vps34p, Vps38 and Vps15p.

Genes annotated directly (3):
- CAALFM_C402670WA (beclin 1): part of, IBA
- VPS15 (ubiquitin-binding serine/threonine protein kinase): part of, IBA
- VPS34 (phosphatidylinositol 3-kinase): part of, IBA

Identifier: GO:0034272
Parent terms: is a phosphatidylinositol 3-kinase complex, class III
